# muscle tissue morphogenesis

Organism: Homo sapiens
Source: Harmonizome dataset GO Biological Process Annotations 2015
Set type: biological process

The process in which the anatomical structures of muscle tissue are generated and organized. Muscle tissue consists of a set of cells that are part of an organ and carry out a contractive function. (Gene Ontology, GO_0060415)

Genes (62):
- TPM1 (tropomyosin 1)
- PROX1 (prospero homeobox 1)
- MYL3 (myosin light chain 3)
- SMAD7 (SMAD family member 7)
- COL11A1 (collagen type XI alpha 1 chain)
- MYBPC3 (myosin binding protein C3)
- TBX1 (T-box transcription factor 1)
- ZFPM1 (zinc finger protein, FOG family member 1)
- TGFBR3 (transforming growth factor beta receptor 3)
- MYL2 (myosin light chain 2)
- FGFR2 (fibroblast growth factor receptor 2)
- RBPJ (recombination signal binding protein for immunoglobulin kappa J region)
- NRG1 (neuregulin 1)
- ZFPM2 (zinc finger protein, FOG family member 2)
- PITX2 (paired like homeodomain 2)
- HAND1 (heart and neural crest derivatives expressed 1)
- ACTC1 (actin alpha cardiac muscle 1)
- TCAP (titin-cap)
- MED1 (mediator complex subunit 1)
- TNNC1 (troponin C1, slow skeletal and cardiac type)
- BMP2 (bone morphogenetic protein 2)
- VANGL2 (VANGL planar cell polarity protein 2)
- NOTCH1 (notch receptor 1)
- FOXC2 (forkhead box C2)
- TNNT2 (troponin T2, cardiac type)
- NKX2-5 (NK2 homeobox 5)
- DLL4 (delta like canonical Notch ligand 4)
- PTCD2 (pentatricopeptide repeat domain 2)
- MYF6 (myogenic factor 6)
- MYH6 (myosin heavy chain 6)
- HEY2 (hes related family bHLH transcription factor with YRPW motif 2)
- HEG1 (heart development protein with EGF like domains 1)
- XIRP2 (xin actin binding repeat containing 2)
- MYLK2 (myosin light chain kinase 2)
- FOXC1 (forkhead box C1)
- MYH7 (myosin heavy chain 7)
- COL3A1 (collagen type III alpha 1 chain)
- EGLN1 (egl-9 family hypoxia inducible factor 1)
- ANKRD1 (ankyrin repeat domain 1)
- TBX20 (T-box transcription factor 20)
- RYR2 (ryanodine receptor 2)
- TTN (titin)
- HEY1 (hes related family bHLH transcription factor with YRPW motif 1)
- SHOX2 (SHOX homeobox 2)
- TNNI1 (troponin I1, slow skeletal type)
- DSP (desmoplakin)
- BMP10 (bone morphogenetic protein 10)
- FZD2 (frizzled class receptor 2)
- WNT2 (Wnt family member 2)
- FKBP1A (FKBP prolyl isomerase 1A)
- POU4F1 (POU class 4 homeobox 1)
- PAX7 (paired box 7)
- MYF5 (myogenic factor 5)
- LY6E (lymphocyte antigen 6 family member E)
- CCM2L (CCM2 like scaffold protein)
- FZD1 (frizzled class receptor 1)
- MYLK (myosin light chain kinase)
- RXRA (retinoid X receptor alpha)
- FOXH1 (forkhead box H1)
- PKP2 (plakophilin 2)
- ISL1 (ISL LIM homeobox 1)
- TNNI3 (troponin I3, cardiac type)

Link: http://amigo.geneontology.org/amigo/term/GO:0060415
